Gene list: cytoplasmic ribonucleoprotein granule (GO:0036464)
Species: Danio rerio
Database: FishEnrichr library GO Cellular Component 2018
Set type: genes annotated to a Gene Ontology cellular component

Genes (61):
- polr2d (RNA polymerase II subunit D)
- ddx6 (DEAD-box helicase 6)
- cnot7 (CCR4-NOT transcription complex, subunit 7)
- fxr1 (FMR1 autosomal homolog 1)
- polr2g (RNA polymerase II subunit G)
- edc4 (enhancer of mRNA decapping 4)
- henmt1 (HEN methyltransferase 1)
- piwil1 (piwi-like RNA-mediated gene silencing 1)
- cnot3b (CCR4-NOT transcription complex, subunit 3b)
- cnot8 (CCR4-NOT transcription complex, subunit 8)
- helz (helicase with zinc finger)
- dnd1 (DND microRNA-mediated repression inhibitor 1)
- dynll2a (dynein, light chain, LC8-type 2a)
- dcp2 (decapping mRNA 2)
- pan2 (poly(A) specific ribonuclease subunit PAN2)
- dis3l2 (DIS3 like 3'-5' exoribonuclease 2)
- mov10a (Mov10 RNA helicase a)
- pabpc1b (poly A binding protein, cytoplasmic 1 b)
- atxn2 (ataxin 2)
- btbd2a (BTB domain containing 2a)
- dcp1b (decapping mRNA 1B)
- cnot1 (CCR4-NOT transcription complex, subunit 1)
- edc3 (enhancer of mRNA decapping 3 homolog (S. cerevisiae))
- wtip (WT1 interacting protein)
- lsm1 (LSM1, U6 small nuclear RNA associated)
- lsm2 (LSM2 homolog, U6 small nuclear RNA and mRNA degradation associated)
- samd4a (sterile alpha motif domain containing 4A)
- patl1 (PAT1 homolog 1, processing body mRNA decay factor)
- fxr2 (FMR1 autosomal homolog 2)
- lsm4 (LSM4 homolog, U6 small nuclear RNA and mRNA degradation associated)
- limd1a (LIM domain containing 1a)
- ddx4 (DEAD-box helicase 4)
- si:ch211-103b1
- cnot9 (CCR4-NOT transcription complex subunit 9)
- exd1 (exonuclease 3'-5' domain containing 1)
- ddx61 (DEAD (Asp-Glu-Ala-Asp) box helicase 61)
- mov10b.2 (Mov10 RNA helicase b, tandem duplicate 2)
- atxn2l (ataxin 2 like)
- pnrc2 (proline-rich nuclear receptor coactivator 2)
- lsm6 (LSM6 homolog, U6 small nuclear RNA and mRNA degradation associated)
- smn1 (survival of motor neuron 1, telomeric)
- mcrip1 (MAPK regulated corepressor interacting protein 1)
- pabpc4 (poly(A) binding protein, cytoplasmic 4 (inducible form))
- pabpc1l (poly(A) binding protein, cytoplasmic 1-like)
- pabpc1a (poly(A) binding protein, cytoplasmic 1a)
- dcp1a (decapping mRNA 1A)
- lin28ab (lin-28 RNA binding posttranscriptional regulator Ab)
- dcps (decapping enzyme, scavenger)
- tdrd5 (tudor domain containing 5)
- pan3 (poly(A) specific ribonuclease subunit PAN3)
- fmr1 (fragile X messenger ribonucleoprotein 1)
- cnot2 (CCR4-NOT transcription complex, subunit 2)
- nanos3 (nanos homolog 3)
- piwil2 (piwi-like RNA-mediated gene silencing 2)
- gra (granulito)
- trim71 (tripartite motif containing 71, E3 ubiquitin protein ligase)
- ajuba (ajuba LIM protein)
- tdrd7a (tudor domain containing 7 a)
- cnot3a (CCR4-NOT transcription complex, subunit 3a)
- snrpg (small nuclear ribonucleoprotein polypeptide G)
- lsm3 (LSM3 homolog, U6 small nuclear RNA and mRNA degradation associated)
